# Single lineage myelodysplasia

Organism: Homo sapiens
Source: Human Phenotype Ontology gene annotations

Abnormality/dysplasia of a single myeloid cell (erythroid, granulocytic, or megakaryocytic).

Genes with this phenotype in their diseases (1):
- TET2 (tet methylcytosine dioxygenase 2): Myelodysplastic neoplasm with low blasts (ORPHA:98826, frequent)

Further genes annotated to more specific terms (4):
- HSCB (HscB mitochondrial iron-sulfur cluster cochaperone)
- SF3B1 (splicing factor 3b subunit 1)
- ERBB3 (erb-b2 receptor tyrosine kinase 3)
- HSPA9 (heat shock protein family A (Hsp70) member 9)

Identifier: HP:0012150
Parent terms: is a Myelodysplasia
Child terms with annotated genes: Refractory anemia with ringed sideroblasts (5)
